PD230762
Homo sapiens, Probes & Drugs

Targets (6):
- CAWG_05553: cellular pActivity 5.53
- HSP90AA1 (heat shock protein 90 alpha family class A member 1): biochemical pActivity 5.39
- PDLIM7 (PDZ and LIM domain 7): cellular pActivity 5.36
- PF3D7_1443900: biochemical pActivity 5.38
- POLB (DNA polymerase beta): biochemical pActivity 4.05
- RORC (RAR related orphan receptor C): biochemical pActivity 5.45
